Gene set: conjugated hyperbilirubinemia
Species: Homo sapiens
Database: Harmonizome dataset HPO Gene-Disease Associations
Link: http://compbio.charite.de/hpoweb/showterm?id=HP:0002908
Set type: phenotype
Association: gene-phenotype associations by mapping disease genes to disease phenotypes
Measurement: association by data aggregation

Genes (8):
- ABCC2 (ATP binding cassette subfamily C member 2)
- VIPAS39 (VPS33B interacting protein, apical-basolateral polarity regulator, spe-39 homolog)
- SLCO1B3 (solute carrier organic anion transporter family member 1B3)
- SLCO1B1 (solute carrier organic anion transporter family member 1B1)
- VPS33B (VPS33B late endosome and lysosome associated)
- SLC17A5 (solute carrier family 17 member 5)
- ATP8B1 (ATPase phospholipid transporting 8B1)
- ABCB11 (ATP binding cassette subfamily B member 11)
